# Prominent nasolabial fold

Organism: Homo sapiens
Source: Human Phenotype Ontology gene annotations

Exaggerated bulkiness of the crease or fold of skin running from the lateral margin of the nose, where nasal base meets the skin of the face, to a point just lateral to the corner of the mouth (cheilion, or commissure).

Genes with this phenotype in their diseases (19):
- LTBP1 (latent transforming growth factor beta binding protein 1): cutis laxa, autosomal recessive, type 2E (OMIM:619451, 6/8)
- TNNI2 (troponin I2, fast skeletal type): distal arthrogryposis type 2B1 (OMIM:601680)
- ATP6V1A (ATPase H+ transporting V1 subunit A): Autosomal recessive cutis laxa type 2, classic type (ORPHA:357074, very frequent)
- FOXP1 (forkhead box P1): FOXP1 Syndrome (ORPHA:391372, frequent)
- TOR1A (torsin family 1 member A): arthrogryposis multiplex congenita 5 (OMIM:618947, 1/1)
- NAA10 (N-alpha-acetyltransferase 10, NatA catalytic subunit): Ogden syndrome (OMIM:300855, 1/8)
- MYBPC1 (myosin binding protein C1): myopathy, congenital, with tremor (OMIM:618524, 1/7)
- NALCN (sodium leak channel, non-selective): congenital contractures of the limbs and face, hypotonia, and developmental delay (OMIM:616266, 13/14)
- SPRED2 (sprouty related EVH1 domain containing 2): Noonan syndrome 14 (OMIM:619745, 2/4)
- C1GALT1C1 (C1GALT1 specific chaperone 1): hemolytic uremic syndrome, atypical, 8, with rhizomelic short stature (OMIM:301110, 2/2)
- ARID2 (AT-rich interaction domain 2): Coffin-Siris syndrome 6 (OMIM:617808, 1/1)
- EMILIN1 (elastin microfibril interfacer 1): arterial tortuosity-bone fragility syndrome (OMIM:620908, 2/5)
- USP9X (ubiquitin specific peptidase 9 X-linked): X-linked female restricted facial dysmorphism-short stature-choanal atresia-intellectual disability (ORPHA:480880, occasional)
- CHST14 (carbohydrate sulfotransferase 14): Musculocontractural Ehlers-Danlos syndrome (ORPHA:2953, very frequent)
- ATP6V0A2 (ATPase H+ transporting V0 subunit a2): Autosomal recessive cutis laxa type 2, classic type (ORPHA:357074, very frequent); Wrinkly skin syndrome (ORPHA:2834, very frequent)
- NF1 (neurofibromin 1): neurofibromatosis-Noonan syndrome (OMIM:601321)
- GNB2 (G protein subunit beta 2): neurodevelopmental disorder with hypotonia and dysmorphic facies (OMIM:619503, 1/12)
- DSE (dermatan sulfate epimerase): Musculocontractural Ehlers-Danlos syndrome (ORPHA:2953, very frequent)
- ATP6V1E1 (ATPase H+ transporting V1 subunit E1): Autosomal recessive cutis laxa type 2, classic type (ORPHA:357074, very frequent)

Identifier: HP:0005272
Synonyms: Deep laugh lines; Deep nasolabial crease; Deep nasolabial fold; Deep nasolabial groove; Deep smile lines; Nasolabial crease, prominent
Parent terms: is a Abnormal nasolabial region morphology
